Structural maintenance of chromosomes gene family (SMC)
Drosophila melanogaster, FlyBase gene groups

Identifier: FBgg0000081
Parent terms: subgroup of Atpases (ATPASE)

Members (6):
SMC6 SMC2 glu SMC3 SMC5 SMC1
